Organism: Rattus norvegicus
Source: miEAA, GO Annotations indirect mature

microRNAs (2):
rno-miR-200a-3p, rno-miR-93-5p

microRNA set: adherens junction organization (GO:0034332)
